Organism: Homo sapiens
Source: miEAA, miRBase Cluster precursor

microRNAs (2):
hsa-mir-4467, hsa-mir-5090

microRNA set: chr7 102465742 102471531
